# H3K36me3 CD8 Memory Primary Cells

Organism: Homo sapiens
Source: Enrichr library Epigenomics Roadmap HM ChIP-seq
Set type: genes marked by a histone modification in a cell type, from ChIP-seq
Resource: http://www.roadmapepigenomics.org/

Genes (167):
ACADSB, ACAT2, AGER, AMDHD2, ANKMY1, AP3S1, ARID4B, ATG12, ATXN7, AUP1, B3GALT4, B4GALT2, B9D1, BCL9L, BTG2, CCDC138, CCDC59, CCL27, CHML, CLDN15, CNOT2, CWC27, CYSLTR2, DDAH2, DND1,
EDC4, EIF4A1, EVI2A, EXOSC4, FAM24A, FAM24B, FBXO4, FDXACB1, FIS1, GET4, GGPS1, GIMAP4, GPR174, GVINP1, HTRA2, IKZF5, IMPDH2, JMJD7-PLA2G4B, KRT10, KTI12, MAGOH, MAGOHB, MAPK7, MCEE, MFAP3,
MFSD8, MIR1-2, MIR101-1, MIR103A1, MIR103A2, MIR106B, MIR128-1, MIR16-2, MIR302A, MIR302D, MIR3064, MIR30C1, MIR30D, MIR32, MIR367, MIR374B, MIR374C, MIR421, MIR671, MIR877, MIR98, MIRLET7A1, MIRLET7F1, MPHOSPH10, MRPL24,
MRPL50, MSMP, MUTYH, NAF1, NCLN, NKIRAS1, NLRP1, NOLC1, NRON, OR10AD1, PECAM1, PEX11B, PHF1, PHF3, PHLPP2, PIK3CB, PLA2G4B, PNISR, POLE3, POLR2C, PPHLN1, PPOX, PRPF40A, PTGER2, PTPRA,
R3HDM2, RAB33B, RABGAP1, RB1CC1, RNF121, RPL13A, RPL18, RPS15A, RPS23, SDHD, SEMA4D, SIPA1L1, SLC13A3, SLC35E1, SMAD4, SNHG5, SNORA64, SNX1, SPHK2, SPSB3, SRXN1, STOML2, STX18, TAS2R19, TAS2R20,
TAS2R30, TAS2R31, TAS2R33, TAS2R36, TAS2R4, TAS2R43, TAS2R45, TAS2R46, TAS2R50, TBP, TIMM8B, TMEM214, TMEM218, TOE1, TRIM14, TRMT112, TSSC4, UBC, UBL5, UBQLN1, UTP14A, UTP14C, WRAP53, YPEL3, ZC3H10,
ZCRB1, ZFP36L2, ZMAT2, ZNF117, ZNF189, ZNF490, ZNF583, ZNF595, ZNF606, ZNF609, ZNF708, ZNF716, ZNF718, ZNF726, ZNF728, ZNF732, ZNF90
